Organism: Homo sapiens
Source: ChEA3 tissue library, pancreas
Content: genes co-expressed with the factor in samples of this tissue

Co-expressed genes (300):
FHIP2B, TUBGCP6, WASH2P, TEPSIN, SGSM3, SGSM2, UBALD1, WASH6P, ZNF692, SIN3B, GGA1, CHKB, MIB2, LZTR1, MAPK8IP3, RHOT2, TYK2, ACAP3, SPPL2B, HDAC10, INTS11, DGKQ, SELENOO, TMEM259, MZF1,
FHOD1, ULK3, PLA2G6, MIGA2, IL17RC, YJU2B, PILRB, ZBTB48, MAN2C1, PICK1, MAU2, ARHGEF1, WASH7P, MAMDC4, SH2B1, CPT1B, TSC2, IDUA, TAF1C, PACS2, CROCC, HGS, APBB3, SH3GLB2, GSDMD,
FAM193B, CAPN10, CDK10, CENPT, ZMIZ2, ZNF276, TBC1D17, BRF1, FAAP100, LCAT, ARRDC1, FASTK, HIP1R, KMT2B, WASH3P, TCIRG1, AGAP6, LLGL2, RP11-514P8.6, ABHD17A, HEXD, PHYKPL, PPP1R12C, ZDHHC8, CDK5RAP3,
ATP13A1, MYL5, TNFRSF14, ARFGAP1, NPIPB3, PIDD1, ATG16L2, TRABD, LRSAM1, STK25, CTBP1, AGAP5, UCKL1, NFKB2, NEURL4, CABIN1, EML3, ZGPAT, TP53I13, ZNF513, INPP5E, DENND6B, ANAPC2, KIFC2, SPSB3,
ATG4B, RAB40C, E4F1, SCNN1D, PNKP, RABEP2, LIME1, ZBTB17, TRMT1, CLASRP, CIAO3, ZSWIM8, C1orf159, ANKS3, DCAF15, TNS2, ZACN, SPRN, TMEM175, DGKZ, ZNF335, DENND4B, D2HGDH, NEIL1, CCDC57,
KAT2A, TECPR1, RP11-231C14.4, MROH1, PNPLA7, POLM, LRRC14, FCSK, WDR81, TAFAZZIN, SLC8B1, USP20, CICP14, TTLL3, SPATA20, CAMTA2, AP1G2, AGAP3, DDX51, MTMR9LP, DUS1L, CC2D1A, CRACR2B, TRAPPC14, POLL,
AC145212.2, SLC26A6, PLXNB1, UBA7, MST1P2, WDR13, LZTS2, ENGASE, ZFTRAF1, NPIPB5, GAK, AKAP17A, INO80E, SNRNP70, SCARF1, AC093838.4, PTOV1, DOCK6, ABTB1, TRMT2A, NOXA1, CDC37, FBXW5, XAB2, PNPLA2,
AGER, COQ8B, FAAH, NPEPL1, SLC39A13, FCHSD1, PLXNA3, MRI1, ANKRD13D, SPOUT1, SAP25, LMF2, RTEL1-TNFRSF6B, PCED1A, AGAP9, RHPN1, EME2, NBEAL2, STK11IP, RFX1, CHKB-CPT1B, DHX34, SLC49A3, MYO15B, FAM156B,
GRAMD1A, FBF1, PFKL, APBA3, WASHC1, POLRMT, ADAMTS10, RP11-274B21.3, TMEM63A, ATAD3B, ELMO3, OGFR, VPS9D1, CDK9, SIRT7, ECHDC2, PPIL2, WDR90, NOTCH4, CUL9, TRMU, RGL2, NDOR1, SIGIRR, KIFC3,
SH3GL1P3, ABCC10, ZNF205, PGGHG, ASB6, ZMYND15, DMPK, VPS28, GLI4, ANKMY1, CNKSR1, MICALL2, PIGQ, MAST2, RASSF7, CPSF1, CACTIN, FLT4, MXD4, MIIP, AC255361.1, SNAPC4, RP11-155N3.4, CYBC1, TRPM4,
NCKAP5L, RFNG, MMP25, EGFL8, REXO1, IGHMBP2, RP5-966M1.6, AGAP4, FRS3, ARHGEF16, CLCN7, SHFL, AKAP8L, LPAR2, DNAH1, PLD2, PPP1R16A, CFAP410, TSPOAP1, SBNO2, PRR5, NISCH, RECQL5, ADAMTS13, AP5Z1,
CSNK1G2, INO80B, EXD3, ZSWIM4, ANKRD11, RTEL1, DERL3, CLK2, STK11, MAP3K6, KLHL17, RING1, MLLT6, ZNF316, ZNF517, ANO8, TRIM11, LENG8, SYTL1, QTRT1, PLEKHH3, MAP2K7, SZT2, RAB11FIP3, ADCY4

Transcription factor: CXXC1 (CXXC finger protein 1)
